Curated gene-disease associations, DisGeNET
Organism: Homo sapiens
Each line gives the genes, then the name.

COL7A1 -> Epidermolysis bullosa, pretibial
KRT1, KRT9, KRT16 -> Epidermolytic palmoplantar keratoderma Vorner type
KRT1, KRT9, KRT16 -> Epidermolytic palmoplantar keratoderma of Vorner
KCNT1, SCN3A, FGFR3 -> Epilepsies, Partial
SLC6A1 -> Epilepsy with myoclonic-atonic seizures
SCN2A -> Epilepsy, Benign Neonatal, 3
SCN3A -> Epilepsy, Complex Partial
LGI1, RELN, MICAL1 -> Epilepsy, Familial Temporal Lobe 1
CHRNA4 -> Epilepsy, Nocturnal Frontal Lobe, Type 1
CHRNB2 -> Epilepsy, Nocturnal Frontal Lobe, Type 3
CHRNA2 -> Epilepsy, Nocturnal Frontal Lobe, Type 4
DEPDC5, NPRL3, NPRL2 -> Epilepsy, Partial, with Variable Foci
GRIN2A, SRPX2, GABRG2 -> Epilepsy, Rolandic
KCNT1 -> Epilepsy, Simple Partial
SCN3A -> Epilepsy, Symptomatic, Partial Complex
SYN1 -> Epilepsy, X-Linked, with Variable Learning Disabilities and Behavior Disorders
TBC1D24 -> Epilepsy, rolandic with paroxysmal exercise-induced dystonia and writer's cramp
STXBP1 -> Epileptic Encephalopathy, Early Infantile, 4
SLC25A12 -> Epileptic encephalopathy with global cerebral demyelination
COL9A3 -> Epiphyseal Dysplasia, Multiple, with Myopathy
COL2A1 -> Epiphyseal Dysplasia, Multiple, with Myopia and Conductive Deafness
COMP -> Epiphyseal dysplasia, multiple, 1
COL9A2 -> Epiphyseal dysplasia, multiple, 2
PRRT2 -> Episodic Kinesigenic Dyskinesia 1
KCNA1 -> Episodic ataxia type 1
CACNA1A -> Episodic ataxia type 2 (disorder)
UBR4 -> Episodic ataxia with slurred speech
ACVRL1 -> Epistaxis
COL17A1 -> Epithelial Recurrent Erosion Dystrophy
PIK3CA -> Epithelial tumor of ovary
BAP1 -> Epithelioid and spindle cell nevus
LATS1, AS3MT -> Epithelioma
MYH9 -> Epstein syndrome (disorder)
BRAF -> Erdheim-Chester Disease
MASP2 -> Erythema Multiforme
AMPD3 -> Erythrocyte Amp Deaminase Deficiency
SLC16A1 -> Erythrocyte Lactate Transporter Defect
EGLN1 -> Erythrocytosis, Familial, 3
EPAS1 -> Erythrocytosis, Familial, 4
HLA-A, HLA-E -> Erythroderma, Maculopapular
